Organism: Xenopus laevis
Source: Gene Ontology annotations
Aspect: biological process
Evidence codes: IEA electronic annotation

Genes annotated directly: acts upstream of or within, IEA (6):
- p2rx1.L (purinergic receptor P2X, ligand gated ion channel, 1 L homeolog)
- p2rx4.L (purinergic receptor P2X, ligand gated ion channel, 4 L homeolog)
- p2rx2.L (purinergic receptor P2X, ligand gated ion channel, 2 L homeolog)
- p2rx5.L (purinergic receptor P2X, ligand gated ion channel, 5 L homeolog)
- p2rx7.L (purinergic receptor P2X, ligand gated ion channel, 7 L homeolog)
- p2rx5.S (purinergic receptor P2X, ligand gated ion channel, 5 S homeolog)

Further genes annotated to more specific terms (1):
p2ry11.L

GO term: response to ATP
Any process that results in a change in state or activity of a cell or an organism (in terms of movement, secretion, enzyme production, gene expression, etc.) as a result of an ATP (adenosine 5'-triphosphate) stimulus.
Identifier: GO:0033198
Synonyms: response to adenosine 5'-triphosphate; response to adenosine triphosphate
Parent terms: is a response to purine-containing compound; is a response to organophosphorus; is a response to oxygen-containing compound
Child terms with annotated genes: cellular response to ATP (1)
